Organism: Mus musculus
Source: MSigDB 2026.2.Mm, Mammalian Phenotype Ontology

Members (30):
Gpr39, Amelx, Pdcd6ip, Fbxw20, Stk11, Ankrd48, Agr2, Mmp2, Il6st, Sst, Irag1, Hrh2, Mcoln1, Xaf1, Kcne2, Clec7a, Nos1, Gucy1b1, Agpat2, Katnal2, Rnase13, Spred2, Nfic, Fgf20, Rims4,
Lrp6, Kcnq1, Tmem8b, Tspan32, Atp4a

Gene list: MP_ENLARGED_STOMACH
increased size of the stomach
Exact source: MP:0003883
